# Infections, Parvovirus

Organism: Homo sapiens
Source: DisGeNET, all sources
Class: Disease or Syndrome

Score below 0.1, mostly text-mined (12):
- ABO (ABO, alpha 1-3-N-acetylgalactosaminyltransferase and alpha 1-3-galactosyltransferase)
- ELANE (elastase, neutrophil expressed)
- HLA-DRB1 (major histocompatibility complex, class II, DR beta 1)
- STMN1 (stathmin 1)
- PTPN11 (protein tyrosine phosphatase non-receptor type 11)
- SMN1 (survival of motor neuron 1, telomeric)
- SMN2 (survival of motor neuron 2, centromeric)
- SNRPN (small nuclear ribonucleoprotein polypeptide N)
- TFRC (transferrin receptor)
- APOL1 (apolipoprotein L1)
- SNURF (SNRPN upstream open reading frame)
- IVNS1ABP (influenza virus NS1A binding protein)

UMLS: C0205882
